# microtubule binding

Organism: Homo sapiens
Source: Harmonizome dataset GO Molecular Function Annotations 2025
Set type: molecular function
Association: gene-molecular function associations from curated gene annotations
Measurement: association by literature curation

Interacting selectively and non-covalently with microtubules, filaments composed of tubulin monomers. (Gene Ontology, GO_0008017)

Genes (244):
ABRAXAS1, ABRAXAS2, ARHGEF2, ARL3, BCL2L11, BIRC5, CAMSAP1, CAMSAP2, CAMSAP3, CAPN6, CCDC170, CCDC181, CCDC61, CCDC66, CCDC69, CCDC88A, CCDC88B, CCDC88C, CCSAP, CCSER2, CDK5, CDK5RAP2, CENPE, CEP135, CEP290,
CEP295, CEP44, CEP57, CEP57L1, CETN3, CFAP144, CFAP157, CGN, CHORDC1, CKAP5, CLASP1, CLASP2, CLIP1, CLIP2, CLIP3, CLIP4, CRIPT, DCDC1, DCTN1, DCX, DLGAP5, DNAI7, DNM1, DNM1L, DNM2,
DNM3, DRC4, DST, DYNC1I1, EML1, EML2, EML3, EML4, EML5, EML6, ENKD1, EZR, FAM161A, FBXW11, FGF13, FHDC1, FMR1, FNTA, FSD1, FTCD, GABARAPL2, GAPDH, GAS2L1, GAS2L2, GAS2L3,
GJB6, GOLGA2, GTSE1, HAUS4, HAUS6, HAUS7, HAUS8, HDAC6, HDGFL3, HOOK1, HOOK2, HOOK3, IRAG2, JMY, KATNA1, KATNB1, KIF12, KIF13A, KIF13B, KIF14, KIF15, KIF16B, KIF17, KIF18A, KIF18B,
KIF19, KIF1A, KIF1B, KIF1C, KIF20A, KIF20B, KIF21A, KIF21B, KIF22, KIF23, KIF25, KIF26A, KIF27, KIF2A, KIF2B, KIF2C, KIF3A, KIF3B, KIF3C, KIF5A, KIF5B, KIF5C, KIF6, KIF7, KIF9,
KIFC1, KIFC2, KIFC3, KNL1, KNSTRN, KRIT1, LRPPRC, LRRK2, LUZP1, MACF1, MACO1, MAP10, MAP1B, MAP1LC3A, MAP1LC3B, MAP1LC3B2, MAP1S, MAP4, MAP4K4, MAP6, MAP6D1, MAP7D2, MAP7D3, MAP9, MAPRE1,
MAPRE2, MAPRE3, MAPT, MARK4, MAST2, MED12, METAP1, METAP2, MID2, MPG, MTCL1, MTUS1, MTUS2, MX1, MX2, NAV3, NDC80, NDE1, NDEL1, NDRG1, NEFH, NEFM, NME8, NUF2, NUMA1,
NUSAP1, PAFAH1B1, PEX14, PLK1, POLG2, PRC1, PRNP, PROC, PSRC1, RAB11A, RACGAP1, RCC2, REEP1, REEP2, REEP3, REEP4, RGS14, RMDN1, RMDN2, RMDN3, RNASE7, RPS3, S100A8, S100A9, SACK1D,
SAXO1, SAXO2, SAXO6, SBDS, SGIP1, SKA1, SKA2, SKA3, SLC25A23, SPACA9, SPAG5, SPAG6, SPAST, SPATA4, SPC24, SPEF1, SPIRE1, SPIRE2, SSNA1, STARD9, STIM1, SUN2, SVBP, TBCB, TERF1,
TOGARAM1, TOGARAM2, TPGS1, TPPP, TRPV4, TTBK2, TUBGCP2, TUBGCP3, TUBGCP4, TUBGCP5, TUBGCP6, UXT, VAPA, VAPB, VASH2, VTA1, WDR90, WHAMM, ZNF207

Link: http://amigo.geneontology.org/amigo/term/GO:0008017
